# PMC4624297 F4

Organism: Homo sapiens
Source: Enrichr library PFOCR Pathways 2023
Set type: genes read from a pathway figure of a published paper
Resource: https://pfocr.wikipathways.org/

Genes (11):
IRF2, CXCL10, STAT1, IRF3, IFNAR2, MX1, STAT2, IRF9, IFNAR1, ISG15, IRF7

Study: PMC4624297
